arachidonate binding
Homo sapiens, Gene Ontology annotations

Binding to arachidonic acid, a straight chain fatty acid with 20 carbon atoms and four double bonds per molecule. Arachidonic acid is the all-Z-(5,8,11,14)-isomer.

Identifier: GO:0050544
Synonyms: arachidonic acid binding
Parent terms: is a icosanoid binding; is a icosatetraenoic acid binding
Aspect: molecular function
Evidence codes: IDA direct assay; ISS sequence or structural similarity; NAS non-traceable author statement; TAS traceable author statement

Genes annotated directly (7):
- ALOX5AP (arachidonate 5-lipoxygenase activating protein): enables, IDA PMID:8440384
- GPR31 (G protein-coupled receptor 31): enables, IDA PMID:21712392
- PPARG (peroxisome proliferator activated receptor gamma): enables, ISS PMID:9568715
- S100A8 (S100 calcium binding protein A8): enables, TAS PMID:22489132
- S100A9 (S100 calcium binding protein A9): enables, TAS PMID:22489132
- STX3 (syntaxin 3): enables, ISS
- TMEM175 (transmembrane protein 175): enables, IDA PMID:35750034

Complexes and other annotated entities (1):
- S100A9 complex: enables, NAS PMID:23123827
